# RAB6B

Organism: Homo sapiens
Source: miEAA, NPInter mature

microRNAs (62):
- hsa-miR-1305
- hsa-miR-496
- hsa-miR-92a-2-5p
- hsa-miR-944
- hsa-miR-22-3p
- hsa-miR-489-3p
- hsa-miR-514a-3p
- hsa-miR-548l
- hsa-miR-122-3p
- hsa-miR-338-3p
- hsa-miR-412-3p
- hsa-miR-26a-2-3p
- hsa-miR-450b-3p
- hsa-miR-548d-3p
- hsa-miR-603
- hsa-miR-194-3p
- hsa-miR-31-3p
- hsa-miR-3190-5p
- hsa-miR-495-3p
- hsa-miR-4297
- hsa-miR-3183
- hsa-miR-6884-5p
- hsa-miR-1265
- hsa-miR-20b-3p
- hsa-miR-449c-3p
- hsa-miR-514b-3p
- hsa-miR-548x-3p
- hsa-miR-671-3p
- hsa-miR-544a
- hsa-miR-1228-3p
- hsa-miR-1323
- hsa-miR-195-3p
- hsa-miR-1236-3p
- hsa-miR-513b-5p
- hsa-miR-577
- hsa-miR-1231
- hsa-miR-410-3p
- hsa-miR-377-3p
- hsa-miR-3173-3p
- hsa-miR-1237-3p
- hsa-miR-16-1-3p
- hsa-miR-769-3p
- hsa-miR-493-3p
- hsa-miR-548c-3p
- hsa-miR-516b-3p
- hsa-miR-330-3p
- hsa-miR-586
- hsa-miR-329-3p
- hsa-miR-2276-3p
- hsa-miR-3171
- hsa-miR-193b-3p
- hsa-miR-103a-2-5p
- hsa-miR-548o-3p
- hsa-miR-125b-2-3p
- hsa-miR-362-3p
- hsa-miR-502-3p
- hsa-miR-485-3p
- hsa-miR-2116-3p
- hsa-miR-16-2-3p
- hsa-miR-516a-3p
- hsa-miR-513c-5p
- hsa-miR-326
